Astro L1-6 FGFR3 PLCG1, allen brain
Homo sapiens, Human Reference Atlas ASCT+B tables

Located in: Primary motor cortex
Organ: allen brain
References: Bakken, Trygve E et al. 2021. “Comparative Cellular Analysis of Motor Cortex in Human, Marmoset and Mouse.” Nature 598 (7879): 111–19. https://doi.org/10.1038/s41586-021-03465-8.; https://doi.org/10.1038/s41586-021-03465-8

Gene markers (2):
- COL5A3 (collagen type V alpha 3 chain)
- LOC105376917 (uncharacterized LOC105376917)
